# diphosphoinositol polyphosphate catabolic process

Organism: Macaca mulatta
Source: Gene Ontology annotations
Aspect: biological process
Evidence codes: IBA biological aspect of ancestor

The chemical reactions and pathways resulting in the breakdown of a diphosphoinositol polyphosphate, 1,2,3,4,5,6-cyclohexanehexol with one or more diphosphate groups and multiple monophosphate groups attached.

Genes annotated directly: involved in, IBA (4):
- LOC695959 (diphosphoinositol polyphosphate phosphohydrolase 3-beta)
- NUDT10 (nudix hydrolase 10)
- NUDT3 (nudix hydrolase 3)
- NUDT4 (nudix hydrolase 4)

Identifier: GO:0071544
Synonyms: diphosphoinositol polyphosphate breakdown; diphosphoinositol polyphosphate catabolism; diphosphoinositol polyphosphate degradation
Parent terms: is a diphosphoinositol polyphosphate metabolic process; is a inositol phosphate catabolic process
